LAMA-84
Homo sapiens, Harmonizome dataset Sanger Dependency Map Cancer Cell Line Proteomics

cell line derived from Chronic Myelogenous Leukemia Tumour (Cell Model Passports, SIDM00346)

Link: https://cellmodelpassports.sanger.ac.uk/passports/SIDM00346
Set type: cell line
Association: gene-cell line associations by differential expression of genes across cell lines
Measurement: protein expression by mass spectrometry

Higher abundance (100):
AK6 MSN GMPR PELO ARHGEF2 DUT TPP2 DIAPH1 TCEA1 EXOSC7 AGPAT5 FKBP5 EIF3J CMBL BID PPP2R2A ANLN EXOSC8 WDFY1 RBBP7 LARP1 HGH1 GMPS EXOSC4 WRNIP1
PKN2 SMAP2 PKLR BLVRB FRG1 SEPHS2 NUDCD1 GART PPIH BCCIP HRCT1 STAT5A VASP SYNCRIP GEMIN5 SNX5 CSF3 MAT2B SUB1 PPP2R1B ECHDC1 UCHL5 MCMBP KIF2A RUVBL1
CELF2 TCERG1 RUVBL2 GNL3 DMTN SCAF8 OAS3 CDKN2AIP STAT5B PCMT1 TDRD3 HSBP1 GALK2 GSTO1 EXOSC6 CDON MED30 PNISR VRK1 HDAC7 TSLIG3B YOD1 NUDT3 PDCD4 STXBP5
UBAC1 SRRM1 UBASH3B CASP3 HMBS KDM3B CNTLN NUP43 ANK1 GSPT2 ABCF1 EPS15 NUDT4 GEMIN8 EIF1AX CDC45 ZNF706 EIF4E SAMSN1 OTUD6B PHAX BLMH GRWD1 HSPA4 PNRC1

Lower abundance (98):
MLST8, MTA3, GTPBP10, ACTR10, TMEM205, CD276, CD81, TRUB2, PRPF39, ZDHHC20, ATRX, MYO19, AURKAIP1, KDM5B, NT5DC2, SPTY2D1, CD59, BAZ2A, HACL2, GBA1, NOTCH2, TAOK1, HLA-E, NDUFB7, SLC25A12,
INIP, CEBPD, SLC25A5, KLHL6, NOM1, EXD2, SORT1, WAPL, TM9SF1, PTPRJ, SPRYD4, C2orf72, YKT6, SLC30A7, LRCH1, ERLEC1, SUMO3, SDR39U1, FYTTD1, CASP4, SPTAN1, FUNDC2, RHEB, MARCKS, GBF1,
LIN7C, COA1, VMA22, MMGT1, MOGS, HOXA10, ATP2B1, CUX1, CSNK2A1, CHCHD6, EVI2B, CDK4, CCDC175, DECR2, NAGK, E2F4, SLC27A4, SLC1A4, CEP76, DNAJC10, HLA-F, CCNK, ELOVL1, SPTBN1, LPCAT4,
LCLAT1, FZD6, AMDHD2, NSUN4, NFIX, MNX1, ATP6V1D, NDE1, COLGALT2, UBXN4, NDUFB5, IMMP2L, ALB, LRRC8A, MAD1L1, TEX11, GPT2, YIPF4, PARVG, VKORC1L1, CTBS, RUNX3, COX16
